learning (GO:0007612)
Mus musculus, miEAA, GO Annotations indirect mature

microRNAs (163):
mmu-let-7b-5p, mmu-let-7d-5p, mmu-miR-101a-3p, mmu-miR-101b-3p, mmu-miR-105, mmu-miR-106a-5p, mmu-miR-1187, mmu-miR-1192, mmu-miR-1198-5p, mmu-miR-122-5p, mmu-miR-124-3p, mmu-miR-124-5p, mmu-miR-125b-5p, mmu-miR-1264-3p, mmu-miR-129-1-3p, mmu-miR-129-2-3p, mmu-miR-129-5p, mmu-miR-1306-5p, mmu-miR-130a-3p, mmu-miR-132-3p, mmu-miR-135a-5p, mmu-miR-136-5p, mmu-miR-138-5p, mmu-miR-141-3p, mmu-miR-143-3p,
mmu-miR-149-5p, mmu-miR-150-5p, mmu-miR-15a-5p, mmu-miR-16-5p, mmu-miR-17-5p, mmu-miR-181a-5p, mmu-miR-184-3p, mmu-miR-185-5p, mmu-miR-1896, mmu-miR-1905, mmu-miR-194-5p, mmu-miR-1943-5p, mmu-miR-1958, mmu-miR-1971, mmu-miR-1981-5p, mmu-miR-19a-3p, mmu-miR-19b-3p, mmu-miR-1a-3p, mmu-miR-1b-5p, mmu-miR-200b-3p, mmu-miR-200c-3p, mmu-miR-204-5p, mmu-miR-206-3p, mmu-miR-20a-5p, mmu-miR-211-5p,
mmu-miR-216a-5p, mmu-miR-216b-5p, mmu-miR-22-3p, mmu-miR-223-3p, mmu-miR-224-5p, mmu-miR-24-3p, mmu-miR-26a-5p, mmu-miR-26b-5p, mmu-miR-291a-3p, mmu-miR-294-3p, mmu-miR-295-3p, mmu-miR-297a-5p, mmu-miR-297b-3p, mmu-miR-297b-5p, mmu-miR-297c-5p, mmu-miR-301b-3p, mmu-miR-302a-3p, mmu-miR-302b-3p, mmu-miR-302d-3p, mmu-miR-3062-5p, mmu-miR-3064-5p, mmu-miR-3065-5p, mmu-miR-3067-5p, mmu-miR-3078-5p, mmu-miR-3085-3p,
mmu-miR-3087-3p, mmu-miR-3089-3p, mmu-miR-3092-3p, mmu-miR-3097-3p, mmu-miR-3097-5p, mmu-miR-30a-5p, mmu-miR-30d-5p, mmu-miR-30e-5p, mmu-miR-3105-3p, mmu-miR-3108-5p, mmu-miR-3110-5p, mmu-miR-324-3p, mmu-miR-327, mmu-miR-329-3p, mmu-miR-339-5p, mmu-miR-340-5p, mmu-miR-343, mmu-miR-344d-3p, mmu-miR-344e-3p, mmu-miR-3473a, mmu-miR-3473c, mmu-miR-3473d, mmu-miR-34b-5p, mmu-miR-362-3p, mmu-miR-362-5p,
mmu-miR-375-3p, mmu-miR-381-3p, mmu-miR-410-3p, mmu-miR-425-5p, mmu-miR-451a, mmu-miR-452-5p, mmu-miR-466a-3p, mmu-miR-466a-5p, mmu-miR-466b-3p, mmu-miR-466c-3p, mmu-miR-466d-3p, mmu-miR-466d-5p, mmu-miR-466e-3p, mmu-miR-466e-5p, mmu-miR-466f-3p, mmu-miR-466i-3p, mmu-miR-466i-5p, mmu-miR-466k, mmu-miR-466l-5p, mmu-miR-466m-3p, mmu-miR-466n-5p, mmu-miR-466o-3p, mmu-miR-466p-3p, mmu-miR-466p-5p, mmu-miR-466q,
mmu-miR-467f, mmu-miR-467g, mmu-miR-491-5p, mmu-miR-495-3p, mmu-miR-5098, mmu-miR-5101, mmu-miR-511-3p, mmu-miR-5125, mmu-miR-5127, mmu-miR-532-3p, mmu-miR-539-5p, mmu-miR-541-5p, mmu-miR-543-3p, mmu-miR-544-5p, mmu-miR-592-5p, mmu-miR-667-3p, mmu-miR-669b-5p, mmu-miR-669c-3p, mmu-miR-669f-3p, mmu-miR-669n, mmu-miR-674-5p, mmu-miR-684, mmu-miR-696, mmu-miR-706, mmu-miR-709,
mmu-miR-717, mmu-miR-742-3p, mmu-miR-743a-3p, mmu-miR-743b-3p, mmu-miR-758-3p, mmu-miR-760-5p, mmu-miR-7b-5p, mmu-miR-8103, mmu-miR-874-3p, mmu-miR-881-3p, mmu-miR-882, mmu-miR-883a-5p, mmu-miR-9-5p
